WP_IL_5_SIGNALING_PATHWAY
Mus musculus, MSigDB 2026.2.Mm, WikiPathways

IL 5 signaling pathway

Exact source: WP151

Members (68):
Dnm2 Icam1 Stat3 Prkcb Btk Itgam Mapk9 Itgb2 Nfkb1 Stat1 Pim1 Hcls1 Rap1gap Raf1 Pik3r2 Pik3cg Akt1 Il5 Sox4 Pik3r1 Mapk1 Alox5ap Jak1 Lyn Stat5b
Foxo3 Rps6ka1 Bax Rac1 Shc1 Shc2 Kras Nfkbia Mapk3 Ptpn11 Il2rb Elk1 Prkcd Socs1 Atf2 Grb2 Vav1 Ptk2b Jak2 Csf2rb Sdcbp Rapgef1 Cbl Alox5 Hras
Ccnd3 Gsk3a Map2k2 Crkl Gsk3b Mapk14 Ywhaz Ptpn6 Sh2b2 Pla2g4a Hck Cdkn1b Jun Syk Stat5a Ctnnb1 Unc119 Il5ra
